# 5S class rRNA transcription by RNA polymerase III

Organism: Saccharomyces cerevisiae S288C
Source: Gene Ontology annotations
Aspect: biological process
Evidence codes: IBA biological aspect of ancestor; IDA direct assay; IMP mutant phenotype

The synthesis of 5S ribosomal RNA (rRNA), or an equivalent rRNA, from a DNA template by RNA polymerase III (Pol III), originating at a type 1 RNA polymerase III promoter.

Genes annotated directly (8):
- BUD27 (prefoldin-like protein): acts upstream of or within positive effect, IMP PMID:32503921
- PZF1 (Pzf1p): involved in, IDA PMID:2642897
- TFC1 (transcription factor TFIIIC subunit TFC1): involved in, IDA PMID:2183033; IBA
- TFC3 (transcription factor TFIIIC subunit TFC3): involved in, IDA PMID:2183033; IMP PMID:8083243; IBA
- TFC4 (transcription factor TFIIIC subunit TFC4): involved in, IDA PMID:2183033
- TFC6 (transcription factor TFIIIC subunit TFC6): involved in, IDA PMID:2183033; IBA
- TFC7 (transcription factor TFIIIC subunit TFC7): involved in, IDA PMID:2183033
- TFC8 (transcription factor TFIIIC subunit TFC8): involved in, IDA PMID:2183033

Identifier: GO:0042791
Synonyms: 5S rRNA transcription
Parent terms: is a transcription by RNA polymerase III; is a rRNA transcription
